HMG20B (high mobility group 20B)
Homo sapiens, ChEA3, ARCHS4 co-expression library

Content: the 300 genes whose expression follows the factor's most closely across public RNA-seq samples

Co-expressed genes (300):
MFSD12, ST3GAL4, CLCN7, SLC4A2, INPPL1, TBC1D16, CORO1B, OCA2, RAB5C, PRKCSH, SDF4, GIPC1, TELO2, INTS1, PLOD3, AKT1, MGAT4B, TRAF7, CDK2, ARHGDIA, RAB1B, NELFB, MMP17, CENPB, SF3A2,
TMEM259, BSG, GNB2, RALY, ZNF598, PIEZO1, TTYH3, SCRIB, LRFN4, HSF1, TFAP2A, SLC2A4RG, DPP7, RBM42, LMF2, PFKL, RECQL4, SLC25A10, GPAA1, ABCD1, LZTS2, ADAM15, U2AF2, MAP3K11, DUS1L,
ATAD3A, CLUH, DDX54, ARFGAP1, TYRP1, P4HB, NACC1, TRIP6, ERF, CPSF1, NCLN, CABLES1, INF2, AKT1S1, CAPN1, MAP2K2, NUCB1, ARPC1B, RPL8, GANAB, MAZ, CFL1, SYDE1, LONP1, CAPN15,
AP1S1, PPP1R14B, PKN3, PKN1, SART1, RAVER1, RHOT2, STRN4, SHARPIN, MOGS, PCNX3, PES1, EIF5A, SZRD1, SMARCD2, PTPA, IRAK1, BACE2, VAT1, CRTAP, OGFR, FBXW5, ANAPC2, DYNC2I2, SCYL1,
APH1A, MYO1C, ACADVL, GALNT2, E2F1, PPP1R35, FLII, GRINA, LGALS3BP, STUB1, PPP6R1, PPDPF, VARS1, AMDHD2, POLD1, DRAP1, CTSA, HDGF, TBC1D9B, TSPAN4, GIPC3, SENP3, PLXNB2, SLC25A6, MAF1,
SH3GL1, CHTF18, NAPRT, INCENP, INO80E, RPS2, FASTK, SLC52A2, TTLL12, DNM2, ARL6IP4, RAI1, SLC38A10, PRRC2A, REPIN1, EEF1D, BOP1, EMD, HNRNPUL1, MAFK, CHERP, JMJD8, CD151, SRRT, NIBAN2,
TAGLN2, MLPH, HAGHL, ATP13A1, EEF2, CDC37, NOC2L, RPUSD1, RNF40, TAF10, TNFRSF14, SLC16A6, WDR1, PMEL, UBE2S, CARD19, ZNF768, SNRNP70, DAZAP1, RNH1, RAB32, DAPK3, MRPL12, OAZ1, BTBD2,
POLR2E, PACSIN2, THOP1, LRRC45, SCAF1, TRIM28, SREBF1, RPS2P5, CIZ1, CYB5R3, EIF4G1, PSMD3, HGS, MEPCE, TMUB1, SEPTIN9, ATP6V0C, SSH3, GPX4, BAG6, DVL1, PRPF19, PPP1R16A, CDK16, POLRMT,
ESRRA, SMG5, CANT1, PFN1, DCAF15, CLPTM1, PLCB3, PRR7, TRABD, SF3B4, SH3GLB2, USP5, RNF126, RPS6KA4, CLASRP, PTTG1IP, PKM, SNRPA, PNPLA6, TKT, TAOK2, PGAP6, CSNK1G2, NDOR1, SLC75A1,
LMNB2, UBL4A, RAB11B, AP2M1, PKMYT1, GET3, UPF1, MRPS34, GATAD2A, IRF2BP1, ARRDC1, SND1, IMPDH1, PTGES2, WDR81, ZNF787, CYC1, MTA1, PROSER2, FPGS, UBE2M, SACK1H, LRRC59, CAPNS1, MELTF,
CEP170B, KLF16, MTA2, HPCAL1, ABHD17A, UBALD1, PIK3R2, TMED9, COPE, MITF, UNC45A, ZNF512B, REEP4, CERS2, SOX10, FBRS, CPTP, TADA3, H1-10, AP5Z1, SYMPK, SLC27A4, SLC16A3, ZDHHC8, POLD2,
TAF6, FLNA, PPP1R12C, CLPTM1L, RABL6, CSNK1D, MYO9B, SSBP4, KIFC3, GIGYF1, ZNF865, EML3, TNRC18, CTSD, SLC35B2, MAN1B1, MED15, AP1B1, GAA, HNRNPL, MCRIP2, SELENON, CEP131, CCHCR1, PAQR4
